# autosomal recessive disease

Organism: Rattus norvegicus
Source: Rat Genome Database disease ontology annotations
Further genes annotated only to more specific terms: 3025
Evidence codes: ISO sequence orthology; ISS sequence or structural similarity

An autosomal genetic disease that is characterized by the presence of two mutated copies of the gene, both of which must be present in order for the disease or trait to develop.

Genes annotated directly (3):
- Ppp1r13l (protein phosphatase 1, regulatory subunit 13 like): ISS from MouseDO
- Otog (otogelin): ISO from ClinVar PMID:25741868
- Tmem70 (transmembrane protein 70): ISO from ClinVar PMID:25741868

Identifier: DOID:0050737
Parent terms: is a autosomal genetic disease
Child terms with annotated genes: bradyopsia (2); xeroderma pigmentosum (14); mulibrey nanism (3); Usher syndrome (31); mucosulfatidosis (2); Gitelman syndrome (8); Antley-Bixler syndrome with disordered steroidogenesis (2); Donohue syndrome (1); Alstrom syndrome (4); nonphotosensitive trichothiodystrophy 4 (1); adult spinal muscular atrophy (1); intermediate spinal muscular atrophy (1); Charcot-Marie-Tooth disease type 3 (5); congenital adrenal insufficiency (1); proteasome-associated autoinflammatory syndrome 1 (3); Ullrich congenital muscular dystrophy (4); Walker-Warburg syndrome (21); autosomal recessive nonsyndromic deafness (106); Seckel syndrome (11); Senior-Loken syndrome (11); cranioectodermal dysplasia (7); glycogen storage disease XV (1); congenital generalized lipodystrophy (9); muscular dystrophy-dystroglycanopathy type B1 (6); ABCD syndrome (1); triple-A syndrome (1); acheiropody (1); acrocapitofemoral dysplasia (1); oculocutaneous albinism (61); alopecia universalis (3); anauxetic dysplasia 1 (1); atransferrinemia (2); pseudo-TORCH syndrome 1 (1); Bjornstad syndrome (1); Athabaskan brainstem dysgenesis syndrome (1); Bowen-Conradi syndrome (1); 3-methylcrotonyl-CoA carboxylase deficiency (2); aceruloplasminemia (2); AGAT deficiency (1); cerebral folate receptor alpha deficiency (1); ARC syndrome (3); choreaacanthocytosis (2); rapadilino syndrome (1); hydrolethalus syndrome (2); fibular hypoplasia and complex brachydactyly (3); peroxisomal acyl-CoA oxidase deficiency (1); Ehlers-Danlos syndrome spondylodysplastic type 2 (3); Kahrizi syndrome (1); spondyloepimetaphyseal dysplasia, Pakistani type (1); temtamy preaxial brachydactyly syndrome (1); urofacial syndrome (2); Perrault syndrome (11); infantile cerebellar-retinal degeneration (2); Troyer syndrome (1); spastic ataxia 2 (1); spastic ataxia 3 (2); spastic ataxia 4 (1); spastic ataxia 5 (1); autosomal recessive hypophosphatemic rickets (2); autosomal recessive cerebellar ataxia (76)
